# CAF-1 complex

Organism: Bos taurus
Source: Gene Ontology annotations
Aspect: cellular component
Evidence codes: IBA biological aspect of ancestor; IEA electronic annotation; ISS sequence or structural similarity

A conserved heterotrimeric protein complex that promotes histone H3 and H4 deposition onto newly synthesized DNA during replication or DNA repair; specifically facilitates replication-dependent nucleosome assembly with the major histone H3 (H3.1). In many species the CAF-1 subunits are designated p150, p60, and p48.

Genes annotated directly (2):
- CHAF1A (chromatin assembly factor 1 subunit A): part of, ISS; IBA
- RBBP4 (RB binding protein 4, chromatin remodeling factor): part of, IEA; ISS

Identifier: GO:0033186
Synonyms: chromatin assembly factor 1 complex
Parent terms: is a protein-containing complex
